# TATDN2

Organism: Homo sapiens
Source: miEAA, NPInter mature

microRNAs (6):
- hsa-miR-196b-3p
- hsa-miR-373-3p
- hsa-miR-499a-3p
- hsa-miR-520d-5p
- hsa-miR-615-3p
- hsa-miR-7-2-3p
